Organism: Homo sapiens
Source: miEAA, GO Annotations indirect mature

microRNAs (1):
- hsa-miR-296-5p

microRNA set: renal sodium ion transport (GO:0003096)
